Organism: Homo sapiens
Source: miEAA, GO Annotations indirect mature

microRNAs (45):
- hsa-let-7a-2-3p
- hsa-let-7c-3p
- hsa-let-7g-3p
- hsa-miR-103a-3p
- hsa-miR-153-5p
- hsa-miR-16-5p
- hsa-miR-182-5p
- hsa-miR-193b-3p
- hsa-miR-26b-5p
- hsa-miR-3121-3p
- hsa-miR-3148
- hsa-miR-335-5p
- hsa-miR-369-3p
- hsa-miR-374a-5p
- hsa-miR-374b-5p
- hsa-miR-377-3p
- hsa-miR-4470
- hsa-miR-4517
- hsa-miR-4635
- hsa-miR-4742-3p
- hsa-miR-4796-3p
- hsa-miR-484
- hsa-miR-489-3p
- hsa-miR-493-3p
- hsa-miR-493-5p
- hsa-miR-494-3p
- hsa-miR-526b-5p
- hsa-miR-548aa
- hsa-miR-548ap-3p
- hsa-miR-548as-3p
- hsa-miR-548at-3p
- hsa-miR-548ay-3p
- hsa-miR-548az-5p
- hsa-miR-548t-3p
- hsa-miR-548t-5p
- hsa-miR-5583-3p
- hsa-miR-5692b
- hsa-miR-5692c
- hsa-miR-578
- hsa-miR-590-3p
- hsa-miR-6126
- hsa-miR-615-3p
- hsa-miR-6864-5p
- hsa-miR-6882-5p
- hsa-miR-885-3p

microRNA set: embryonic heart tube left/right pattern formation (GO:0060971)
